Organism: Canis lupus familiaris
Source: Gene Ontology annotations
Aspect: biological process
Evidence codes: IBA biological aspect of ancestor; IEA electronic annotation

Genes annotated directly (2):
- ZFAND2B (zinc finger AN1-type containing 2B): involved in, IEA
- IGFBP5 (insulin like growth factor binding protein 5): involved in, IEA

Genes annotated directly: involved in, IBA; IEA (4):
- IGFBP2 (insulin like growth factor binding protein 2)
- IGFBP3 (insulin like growth factor binding protein 3)
- IGFBP4 (insulin like growth factor binding protein 4)
- IGFBP6 (insulin like growth factor binding protein 6)

Further genes annotated to more specific terms (3):
CILP, INPPL1, WNT1

GO term: regulation of insulin-like growth factor receptor signaling pathway
Any process that modulates the frequency, rate or extent of insulin-like growth factor receptor signaling.
Identifier: GO:0043567
Synonyms: regulation of IGF receptor signaling pathway; regulation of IGF receptor signalling pathway; regulation of insulin-like growth factor receptor signalling pathway
Parent terms: is a regulation of signal transduction
Regulates: regulates insulin-like growth factor receptor signaling pathway
Child terms with annotated genes: positive regulation of insulin-like growth factor receptor signaling pathway (1); negative regulation of insulin-like growth factor receptor signaling pathway (2)
